GO0010569 regulation of double strand break repair via homologous recombination
Mus musculus, miEAA, miRWalk GO mature

microRNAs (4):
- mmu-miR-223-3p
- mmu-miR-124-3p
- mmu-miR-7b-5p
- mmu-miR-195a-5p
